# H3K4me1_H9

Organism: Homo sapiens
Source: Harmonizome dataset Roadmap Epigenomics Histone Modification Site Profiles
Set type: histone modification site profile
Association: gene-histone modification site profile associations by modification of histone near gene in cell or tissue
Measurement: histone DNA-binding by ChIP-seq

Genes (1389):
MIR4513, ZBTB47, EVI5, GAL3ST3, TIGD1, ZNF132, RND1, IFITM10, ZNF471, FUCA2, CYP1A1, FETUB, ZBTB8B, CCDC126, TFEB, NT5DC2, SAE1, SLC2A5, DBT, MAT1A, TXLNA, SNORD58B, IER3, TBR1, PTPDC1,
ZNF527, ESRP2, TMCO4, LOC100128288, PIF1, TRPV2, PABPN1, TMEM9, C18orf63, ZEB2-AS1, FERMT2, RFESD, CD4, SNORA17A, RARRES2, CD70, PCDHGC5, TMEM140, SLC8B1, DHRS1, TOP3A, PLCB2, MIR378D2, CDA, NXT1,
CAVIN2, PADI4, CIMIP6, GXYLT1, PIK3C2G, PRSS22, PHACTR4, NPPB, SLC2A13, UBXN10, SULT1A2, LGR6, MIR4770, PGBP, CAPN6, FMO6P, CRIPTO, DDX60, STK32A, FAM221B, RSPH9, CLEC3A, CNTN6, KCNE5, MRAP2,
PDZK1, LOC100287036, TSPYL1, QTMAN, METAP1D, FIGNL1, B3GALT5, HPSE2, VWA5A, MIR3666, FAM241B, CRYBG1, DUSP2, LDB2, LOC283332, TFAP2E, SNX15, GJB4, VEGFD, TMEM278, HOXB2, FAHD1, MARS2, RPL23P8, DHX32,
KCNAB1, KCNJ4, ROCK1P1, DAPK3, NISCH, MIR22, CHRNE, DNAH2, IL1B, GIPR, CLTA, SOD3, LINC00309, GRPR, SYNGR4, COA7, VIPR1, CRISPLD2, R3HCC1, PLP1, RTBDN, MYOG, CTSK, HPCAL4, RNASE8,
RAPGEF5, DAAM2, BEGAIN, SCIN, PPARGC1A, ELL2, ACO2, CDCA3, RPL17, ZNF37A, LRFN3, H4C13, OCIAD2, FAM215A, MIR29A, FGF5, ZBED10P, PCP4, TSPAN5, LYPLA2, PAFAH2, ECRG4, CR1, GGT7, EIF4E2,
MIR3160-1, LOC646268, HMX2, DOC2A, APOA1, ZNF563, NEFM, DEK, MIR4281, MIR548J, BARHL1, NCK2, LAMA2, ACADVL, SARS1, GJA5, C20orf96, ABI3, POLL, PEX11B, SNHG7, ARHGEF19, PSORS1C2, PCDH12, PKP3,
SRA1, CMKLR2, USP4, ALG6, TFIP11, HCST, CPLANE2, KIRREL3, FSCN1, SNORA17B, MIR371B, PLPPR1, ARTN, OGG1, PLEKHG5, CNMD, LOC646862, CDCP2, FMO4, SNORA67, C10orf71, KCNN1, DKFZP434J0226, STS, SLC35H1,
MIR4660, NPTN, ZNF619, NCEH1, SLC45A2, IL1RAPL1, RPUSD4, FAM47E-STBD1, SLC2A10, SKAP1, MIR3125, SLC6A1, ICE1, PTPRZ1, MYBBP1A, BRD1, FAM149A, SSH2, SMOC2, GJD3, MIR4676, GNRHR2, FABP7, AMT, CDH6,
PHF5A, DNAH11, CARMIL3, TMPRSS7, SLC25A18, SLC25A20, LGR5, EVC2, EPN1, GSDMC, RAB25, MIR4257, LOC554206, PSD, RAPGEF2, TBCEL, CAPN13, SFXN3, CFAP58, TEX38, ZSCAN22, CCDC140, TAPBPL, DLEU7, LOC100422737,
BIN3, HAGH, SERPING1, ZNF236, MIR4311, ADRA1A, MIR4658, EPO, CKLF-CMTM1, DOC2GP, IL17REL, POU2F3, ZNF583, SNORD65, TRHDE, UTP11, MMP24, TRIM2, MMP19, OR6C3, ACHE, EGFL6, MIR4522, PIR, SEPTIN12,
IFIT2, MT1G, CDK18, MAP1A, LOC145474, NLRP14, MPI, EVC, GPR87, ACER3, CTSH, PYROXD2, S100A1, CCDC183, UBXN11, CACNB3, EVX1, WDR82, CHST6, CPA5, HCRT, DYNLT5, UPK3B, SLC25A48, CPQ,
STXBP6, GDF15, NLRP3, MRTFA, PIP4K2B, PTGES, PNKP, HGF, CNOT12, BST2, TRIM72, MFAP4, LOC100506469, TSEN2, ATP2C1, LINC02913, SLFN12L, ROMO1, CELF3, COPS7A, SERINC2, CSNK1A1L, LINC01599, TRPV6, SEMA6D,
NUFIP1, MATN3, ALAS1, INSRR, NOD1, ASCC3, VIL1, GTF2E2, LINC00574, SIM1, LNPK, APOBEC3H, KCP, FBXL9P, ME2, NPM2, LINC00327, STAT4, PWP1, CIB4, ZNF707, CDIN1, SARS2, NR2F2, LRTM2,
CCR9, CSHL1, MT1A, ZNF71, OR52B2, ANKRD45, MIR1914, EXOC3, RORA, SCARF1, PIP4K2C, MYCBP2, SUSD2, MIR372, CORO2A, NRSN2, TNFSF15, SCGB1D2, WDR35, LRRC24, NFASC, PALM3, ASB2, EMP2, AGAP2,
SLC38A7, C1orf122, COL14A1, PABPC4L, DLG5, IFIH1, SNORD36B, LINC00173, LOC100506497, PI4KA, PHF8, ZNF648, ABHD8, CFLAR-AS1, ANGPTL2, SLC13A3, EIF3F, GABRA5, GPC3, IKZF4, UQCR10, NOAZFP, PRR15L, PROK2, CD86,
TMEM128, ZNF295-AS1, PPIF, OLIG2, ZNF614, INPP5K, SH3TC2, DLST, MMACHC, RNF112, MIR1204, HECTD4, SMIM12, MIR1284, HBEGF, ADAMTS8, MSC, HOXA11-AS, ZSCAN29, SNORA9, DDN, FOXA3, PAH, PALMD, FTH1,
HHIPL1, GCC1, GDPD2, ANKK1, ENTHD1, RFC4, LOC100506688, VWA3A, CCDC83, HCN3, ARHGAP26, MIR4761, MIR181A2, PPP1R16A, AAR2, MPV17, MIR106A, ECI2, FRMPD1, EFNA1, GXYLT2, BLOC1S6, HK2, ZNF322, CCDC141,
STOML1, TLCD3B, LOC100133286, PSMD3, ZBTB18, SMPD1, MIR4798, CRX, ATF6B, MRPS7, FTL, LOC400940, CREB5, LAD1, ACTR8, SLC25A37, CHGA, SLC35E1, ORMDL3, PAPPA2, PC, SNORA61, RHOB, TMEM248, CIMIP1,
SNHG20, USP21, C17orf100, MIR124-1, TMPRSS11F, TEX264, MIR574, ITLN2, ABCC11, NTMT2, ADH1B, LOC284023, GH2, LOC644172, KLK5, LGALS12, OSBPL7, SRGAP3, LYRM9, SLC9C1, FRMPD4, GNG3, PDGFRL, CCDC163, LOC339593,
RNF169, S100A14, ELF5, PCDHB1, CTNNAL1, LSAMP, SAMM50, AACS, HSD52, OTP, DDAH1, PRELP, CDK5RAP2, IP6K3, FTSJ3, USH1C, LTC4S, FAM178B, CRHR2, CDRT7, APOBEC2, LOC400620, MIR3151, TNC, LOC100289495,
ZNF839, MYL12A, LINC00469, SULT1C2, CHRNA6, LOC148413, ARL6IP4, LGI2, IL24, CHRNB2, BRME1, TMEM139, GH1, PGAM2, IRAG1, WDR83, FDX2, HAR1A, MALAT1, MZF1, ZFP69B, GPR68, CATSPERE, CYP24A1, PLAGL1,
MIR4460, WNT2, GADL1, SLC25A39, GPR37L1, KCNS3, RHEBL1, ARMC2, TRAM1L1, KCNE3, SLC67A2, IRF9, ST6GALNAC4, CTXN2, EXTL3, TREML1, GPALPP1, LRGUK, NPR2, MEPE, CCN2, LMTK3, CCDC9B, VEPH1, SLC4A2,
FBXO40, CD22, RAMAC, BBOX1, CD1D, VSIG8, ANKRD22, CNPY1, MIR4696, UGT3A2, KIAA1328, HMGXB3, NDUFS2, TOMM34, DLX5, PRKCG, KLHL14, CYB561D2, TAF12, LOC643387, ARHGAP22, SND1-IT1, KCNRG, TOGARAM1, TP53I3,
HTR3B, STAP2, DIXDC1, TAGLN, MRPL37, LOC284661, CISD3, SREBF1, HNRNPKP3, LDAF1, LINC00310, SNORA6, ASGR2, EID3, MIR4270, CCDC15, MED31, RXFP4, ZNF135, RBP5, C1S, CCDC28B, RPL17-C18orf32, ARSL, PFKM,
MOV10, CNOT6, SIX6, CALCOCO1, AP2M1, ANXA3, CCDC87, SMOC1, TMEM154, SLC43A3, DBH, SPTLC3, THADA, ANGPT4, IL6, CHCHD5, DNAJB2, CIMAP3, NADK, BCAT1, C4orf36, UCMA, LYL1, FAM81A, SIGMAR1,
TMEM123, TXNDC5, GFI1B, SLC10A4, CHRNG, SERPINA12, CXCL5, GNG11, TANGO2, DHDH, GPATCH3, ST14, ZC3H18, GARIN2, SUN2, RASIP1, SNORD110, MAP2K6, OC90, SPOCK2, CST9, LGI1, CHMP4C, ARMC9, IL2RB,
LRRC8A, ACP2, LINC01011, MYLK3, MYO1F, MEF2B, ABCB9, LOC392232, CAPN5, DHRS7B, TULP4, NUDT19, SMIM13, DMRTA2, CPNE9, PMEL, SNORD83B, GAL3ST2, PTTG1, TMEM196, UBE2S, ADGRD2, LOC100506085, RTN4RL2, MIR4514,
DIS3L2, FCHSD1, NR1H3, DUSP26, YIF1A, SPMIP3, MIR4439, CFAP91, LOC728739, DMTN, PTPRR, DNAH10, CYB5D1, PRDX4, ANKRD53, PYCR3, TPM3, TMC8, ZNF793, SYNE4, ERCC6, TPGS2, MEOX2, SSRP1, CD3D,
NAALAD2, TGM3, NARS2, P2RX7, LCN2, ACTA1, TEF, ACTG2, TNFSF10, SIGLEC6, NXF1, COPRS, LRMDA, MEST, FAM177B, ARHGAP18, MIR3529, MIR3939, PYDC1, PEAR1, BCO1, SPEM1, ZNF302, MIR661, IRF6,
CCDC134, PPP2R1B, NYNRIN, TLR4, FGF9, ARHGEF12, KCNN4, ALDOC, MDP1, PLAC9, KCNIP3, ALPK2, VDR, SELENOP, DNM3OS, HMCN1, STARD3, CCDC106, PLPP7, ATAD5, POU4F3, LOC100129931, ABHD1, LINC00323, NCOA4,
INPP1, XPNPEP1, BTBD19, NEURL3, DUOXA2, EIF3I, DUOX2, CALML4, KIF21A, NFE2, CCDC50, ATP6V1F, ACAP1, GALNT8, GDF9, LTBR, LCTL, ALDH1B1, TXNL4B, TMEM31, CREG1, CHI3L1, OR51I2, RHOH, KLK8,
SACS, GSTO1, SMO, LOC145845, ADTRP, ASIC4, UHMK1, INHBA, GLRX, WFDC2, CYB5R5, LOC100506023, TNNI1, LINC00852, SLC34A2, DSTNP2, MKLN1, TIGD2, SEMA3B, HACD4, CD7, DSE, RTN3, STYXL2, RPL22,
ME1, NAA38, C11orf86, KIAA1755, ULBP1, GDPD3, SLC35E4, MIR1252, ENHO, EMBP1, ZNF616, C1QTNF2, MIR3165, SEC14L1, UROD, TCAP, SNORA65, TEKT4, EPSTI1, GRIN2D, CLSTN3, OR10K2, C22orf31, ZNF624, CD1C,
ATF5, ODF4, DPH2, IL17RE, CFAP45, QARS, TSPEAR, RPP30, TSPYL3, CILP, RFT1, TM4SF1, IRAG2, SENP1, CCNB1, POLR1E, TMEM234, PHLDB1, C11orf24, SMIM11, STBD1, SNORD15B, B4GALT3, HES3, DAZAP2,
TMEM184B, PRDX6, BCL9, PSMA2, IFNLR1, HTR3A, SLK, MST1P2, SLC31A1, SCGB3A2, HVCN1, GPR3, IL10, LY86, CDK2, NAPRT, MPZL2, CLIC3, SMTN, CCDC34, GSC, PGBD5, PCYT1B, IPO13, LPIN3,
MRPL10, FUT1, KCTD6, SNX16, CDX4, FSHR, CC2D2A, PCDHGC4, TSPAN33, HCG25, GPR151, ENPP5, E2F6, PMM2, MIR4708, CEBPE, MYOM2, VPS37C, BCL7B, LOC93432, IFI6, RSAD1, CTXN3, GZMM, SULF1,
SOSTDC1, PSMC5, PROZ, PCOLCE, PROB1, WDR33, PPID, S1PR5, SLFNL1, ZNF419, C6orf89, PCCB, PLEKHO2, PRICKLE2, SLC25A47, MIR181A2HG, CYP27B1, ITGB2, HLA-DQA1, KIF1C, IL17RC, LOC649133, ZNF214, ANXA6, SPI1,
FKBP15, CSMD3, QPRT, MAP4K1, CLN6, ZNF223, MPP4, ADGRD1, CCDC32, NHLRC4, TMEM63C, SLC51A, CD52, SERTAD3, CXCR2, LUZP2, RPS6KC1, PCYOX1L, TNFSF9, ILDR1, HIVEP3, PNMA8A, MFAP5, ARSI, DGAT2,
FGF14, PROP1, TNNC1, RNF39, BCL2L2, LIMA1, CAV3, IL17C, CLDN19, ASB8, PKIA, RGL3, IL23A, C16orf78, GAL3ST4, TMEM40, PLCH1, LAMC2, MTARC1, GUCA1A, ALS2CL, SMYD5, ELF1, CHST4, HTATIP2,
DMRT2, B3GNT9, B9D1, HOXD1, SSH1, INCA1, MRPL32, TACO1, UNC45B, AMPD2, MTMR9LP, MYD88, SLC26A2, ATP5PO, SLC29A1, DAP, SIRAL1, TTPAL, PTS, PCSK1, STRIP1, IQSEC1, KLKB1, KYAT1, KIF22,
COL16A1, TIMELESS, TMEM272, SNORA74A, FOXS1, XPNPEP2, F10, TINAGL1, SNAP29, MYO7A, PLAT, SFT2D1, NRSN1, CTU1, MTARC2, FYB2, LOC100126784, AP1G2, SLFN12, CABLES1, PDLIM1, TICAM2, ARHGDIB, PRTFDC1, ADPRH,
POGLUT3, PRELID3A, ISL1, LGALS3BP, ATP2B4, MOBP, REEP2, HMBS, MAB21L2, FGF23, IQCK, MEIS3, CD177, MC4R, RASGRP4, AS3MT, CNNM4, HCLS1, ERGIC3, DBN1, FBXO47, GPR83, MIR4468, LINC01559, GPR108,
NECTIN3-AS1, NLRP12, SNORD42A, ZNF763, ABHD14B, TLR3, EP400P1, ELOVL7, EIF4EBP3, LINC00523, TSPO, RASL10B, MIR4713, TLL1, NSUN7, ATP6V0A4, JDP2, PARP10, TOPBP1, CREB3L4, MAN2A2, GLMP, SMIM45, FBLN5, ST7-AS2,
BNIPL, LOC100131347, CCS, NEUROG3, ATOSB, YWHAB, DNAH7, MYL2, MIR570, SDC3, ERAL1, SPATA24, RHBDD2, LOC100506474, SCMH1, RBFA, GPBAR1, SV2B, PLCD4, BAZ2A, LAG3, CROCCP3, CYRIA, KIF3A, RARB,
VRK2, SCNN1B, RBM23, TSPAN15, MAP3K6, ADCY8, VWA5B1, ZP3, SCAND2P, ZNF571, IKBKE, WDR7, BCAS4, OR8A1, AKTIP, CDH9, ZNF485, CDC6, VAC14, REX1BD, MIR4295, FRS2, OLFML3, CCL25, ZNF215,
TMEM208, PIK3IP1, MIR320B2, RHOBTB2, CXCL1, LOC100128531, SLC6A17, TXLNB, ISLR, JPH2, PAQR6, RASSF9, MIR520D, DPCD, MVB12B, CDK5, ENTREP3, DTWD2, F13A1, FBLL1, CWC25, PTN, EFHB, CDK5RAP3, SLC8A1,
FGF10, MIR577, GRAMD4, C7orf25, ANKRD29, SLC15A2, PIEZO2, CLDN15, PLEKHA2, FAM184B, CD37, RDM1, ADAMTS4, ZCCHC17, RUSC2, PLCL2, CCDC25, TWNK, NFS1, TIMP4, PAX3, SHISA4, ZNF691, SNORD121B, MIR4277,
MIR371A, MIR205HG, VSIG10L, FHOD1, KLHL2, FXYD6, NPBWR1, FRMPD2, CLDN4, ANKS1B, IFIT1, HNMT, TIGD6, LIN7C, KAT2A, LEKR1, SLC17A9, CKLF, C9orf50, DNMBP-AS1, GPX2, P3H2, RFPL3, LOC153684, PRLHR,
TAAR6, CCDC81, LINC00488, DHX8, C19orf81, GPR162, INTS1, ZNF749, GLTPD2, IL5RA, PROKR1, RNF186, PIR-FIGF, ANAPC4, EVA1B, TMEM186, DLG4, MIR3189, ZNF660, LINC03040, NHSL3, ICAM3, MOGAT3, TREML2, ANAPC15,
CALB2, BANF2, BDNF, NCR1, MRPL43, CPT2, TREX1, SLC39A1, TRIM56, SLC9A9, COXFA4, TPP1, DLD, TAC1, SMCR8, GDF3, FMN1, SH3RF2, KIT, SLC7A7, EEIG2, ART3, POGK, ZNF530, IGSF22,
MIR3190, COLQ, TMPRSS5, UBR4, TMEM86A, MYBPHL, UTP23, OXTR, UNC5CL, ATP5MC2, PTGER2, RBM43, SMCR5, CCDC85B, ADARB2-AS1, PQBP1, USHBP1, MOGAT2, ITPRIPL1, TRAIP, FAM171B, CATSPER4, NUP43, BCL2L2-PABPN1, F7,
CDHR3, FAM50B, PLBD2, DCX, COL24A1, DAPP1, LBX2, MAN2B1, SNORD24, CRISPLD1, MIR4633, TEC, PP12613, TXNIP, MFNG, TNFSF13, HYI, MEOX1, SH2D5, FXYD3, GABRG2, INA, NEB, DDIT4L, MSX2,
SNRNP40, MIR3664, COA5, SLC17A7, OPTC, BCAN, ARHGAP27P1, BATF2, SNAPC1, HHIPL2, PAQR8, ADGRG1, BPHL, LAMA4, PA2G4, SLC26A5, BOLA1, UBE4A, GPR161, CC2D1A, ZNF106, DTX3, KISS1, PPARD, IRX4,
INO80C, SLC25A51, MT2A, PIK3CD-AS1, KNSTRN, ACSF2, BORCS6, KCTD14, TMEM143, CORO6, FPR2, DAGLA, DBNDD1, SLC13A4, HJURP, FERD3L, KCNE4, HPGD, ADAM8, ACCS, HEXIM1, ARSB, LOC151484, NEFL, NOP9,
KDM4B, MAP1LC3B2, MS4A3, DRC5, ECH1, MGST1, PEX11G, FAM89B, EFCAB12, TCEAL5, PEX5, LINC02872, NFKBIZ, TNFRSF19
